Organism: Homo sapiens
Source: ChIP-Atlas target genes
Method: ChIP-seq peaks within 1 kb of the transcription start site, averaged over public experiments; at most 1,000 genes are listed

Genes ranked by mean peak score (1000):
ZFX, ACTR1A, IQSEC3, PRDM2, ZNF32, DMTN, INO80D, ZNF783, ZFTA, SUSD1, CPLX2, SCRT1, URGCP-MRPS24, URGCP, AP5B1, HTR5A, RBM15B, ZNF518B, ZNF22, FHIP2A, CCDC149, RNF169, SOCS6, UBE2L3, SNX9,
TOP2B, TBCA, EIF4H, NAE1, DHX40, H6PD, EXT1, LRRK1, USP24, TM9SF3, GPX7, CYB561, ARPP19, ENO1, CPSF6, MTMR10, ZC3H13, RAC1, SMPD2, PPIL6, AMPD3, AGO2, ZNF746, MAP2K4, PAIP1,
NPAS4, VGLL2, ZXDB, ZMYND11, TLK2, TXNRD3, GPCPD1, KLHL35, ZNF532, REXO1, KDM3B, HMGN1, TRIM44, PDXDC1, SNX25, USP25, ODC1, FAIM, ADNP2, SRF, SETD2, DYNLT2, ERMARD, LEMD2, VCP,
BRD1, HHIPL1, CNIH1, SURF4, TMEM255B, NCOA6, UPF1, VPS36, GTF2IRD2B, NDFIP1, USP3, ZDHHC1, DENND6B, SENP6, FRAT2, ELAVL2, ADGRA3, UBE2J1, GMEB2, SIK1B, SIK1, H1-0, PERP, UXS1, VDAC1,
EFHD2, SESTD1, NCOA5, C10orf88, NRF1, EFR3A, EPM2A, THAP3, KDM4B, NR1D2, NKIRAS1, DUSP16, USP22, CUL1, ZNF319, USB1, B3GNT5, TARDBP, ZCWPW1, MEPCE, DNAH14, FBXW4, ZCCHC3, NAA25, DICER1,
KLF7, DUSP8, TIRAP, CRPPA, CLIP4, RTL6, CLVS2, ZC3H12C, REEP3, JMJD1C, DCTD, CDC16, NIPSNAP2, NCKAP1, ARHGEF11, ATXN10, LARP1B, CELSR3, RBBP6, CCDC88C, HINT1, TAOK2, USP14, RDX, CCDC85B,
HECTD1, CDIP1, UQCRFS1, NINL, PGLS, FRAT1, RYK, KHNYN, DUSP2, CBLN3, FAM169A, KCMF1, CYB5R3, SIM1, PARD3B, NUAK1, RAN, FAM47E-STBD1, FAM47E, ATP11B, MYOF, KIAA0232, ATP9B, EEF1A1, UTP11,
NCOA7, ILKAP, FNBP4, SDF4, BDNF, B3GALT6, TENT2, SCMH1, KDM5C, TMEM106B, LRRC47, TWSG1, ZNF469, ZNF282, LACC1, CCDC122, AKAP7, AP3B2, SLC9B2, CERS2, AVEN, SEPHS1, CHPT1, C2CD4B, SFT2D3,
AIP, TGFBRAP1, PSKH1, GSK3A, RCN1, GGACT, TES, RGCC, BTF3, LAMA3, FBXO31, SPACA9, PHRF1, AK8, LETM1, SETD7, MAPK8IP2, TET3, CREM, RNF135, BFSP1, SLC25A33, LAMC1, B4GALT6, RDH14,
PLXNB2, TMED1, QSOX2, DCHS1, RIN3, SPOP, DIDO1, SNAP25, PDCD7, SDHAF2, CPSF7, PLPP2, GPR150, GNB1, ZFAND5, SSH1, HNRNPR, UBE2E3, TSPAN10, NPLOC4, TRIP13, BRD9, PARVA, MFAP1, KHSRP,
ATXN7L3B, SNX19, RHEB, KAT6A, PKD1, CASD1, TMEM268, MAPKAPK5, COMMD7, ZNF606, LRRC37A3, EML1, APP, ZFYVE9, KMT5B, FAM168B, STX11, POLG, SRP19, RPS7, KIAA1614, NAXD, RAB11FIP5, JOSD1, FBRS,
TRIM52, RCC2, NT5C3A, NFKB1, DVL3, TMTC4, NFYB, HMGB1, SLC36A4, RPA2, PRXL2C, KIF13A, AFG3L2, SEC24B, KLHL23, HGSNAT, GCLM, SOCS1, RAB22A, ZNF239, POPDC3, NCOR2, MARK2, DENND1B, AEBP2,
IMPACT, GNB2, WDR36, SHOC2, PODXL2, BBIP1, XRN2, EDF1, ZNF362, ZKSCAN2, GOLGA5, PRDM5, NQO2, SLTM, NDEL1, YTHDF2, URI1, SKIC3, SLK, ARSK, TCAF2, LRP5, CHD1L, ATP1B3, PTPRZ1,
PRTFDC1, LRRC4, TDRD3, RITA1, NR4A1, KDM2A, HSP90AA1, DDX54, CLIC5, ZNF12, UBXN4, MAP1LC3B, HLTF, PEX6, PCDHGA11, CDC27, FBXO30, REST, RAPGEF1, JHY, HSPA13, EVI5, BLTP3A, LAMP1, IBA57,
ZSCAN25, VHL, UQCRH, SSU72, RESF1, RAB32, PTGFRN, LRRC41, KLHL9, KATNBL1, JAK1, HDDC2, CITED4, BCL2, RXRG, DUS1L, RASSF8, PER2, ING5, SENP5, RNF103, GRIN1, ARL8A, ITSN2, HPS6,
FAXC, EIF3B, CKS2, PPM1M, OXR1, NPR2, B4GALT5, TMED10, EFS, APBA2, WDR90, UBE2R2, STX2, CNR1, ZSCAN1, PTOV1, MARCHF5, MANSC4, KLHL42, CPEB3, ACSF3, TBC1D9B, NFATC4, PEAK1, HMG20A,
FOXN3, TLCD5, RBAK-RBAKDN, RBAK, ANKRD52, XKR7, RFX3, BZW1, AKT3, TRIM39, TAPT1, WASF3, GNA12, ZNF628, TLX3, RAPGEF2, PFN4, FAM228B, WDR45B, ARRDC4, TMED8, TBC1D9, SAMD15, MCMBP, IQSEC1,
ETV3, CHST10, TBC1D31, BUB3, CMPK2, ACSL3, VPS54, SCYL1, SCAPER, RYBP, PRRC2B, CCDC184, AKIRIN1, ZNF639, YTHDC1, PON2, POMT2, GSTZ1, EIF2D, VPS4A, TET2, RNF130, GLIPR2, DHRS12, CELSR2,
CDK5RAP2, CCDC85C, TMEM62, PPP1R3D, NIPAL2, LIMD2, FAM217B, ZDHHC21, SETX, NTM, MAP3K20, KLF14, EZH1, CHAF1B, SLC49A4, MIDEAS, HSPBAP1, SMIM12, ZNF326, ZNF181, ZFAND6, SGMS2, MAD2L2, HERPUD2, GSC,
ELAC1, DRAXIN, C1orf53, PHB1, LITAF, HHEX, CKAP5, ADCK2, UBR3, UBE2J2, PTPN9, NEURL1, NAP1L1, SOWAHC, SEPTIN10, RGPD2, RGPD1, IGFBP4, HNRNPA3, EIF4G1, ZNF284, USP6NL, TPM4, PPP2R2D, GTPBP1,
STK25, ERCC6, DLG5, CHGB, LPGAT1, GPN3, FAM216A, AMIGO1, ZNF236, TUB, PTP4A2, HDGF, BUB1B, ZNF302, ZC3H7B, TMX4, TCERG1, RANGAP1, COPZ2, CDV3, CCSER2, CASP2, WHAMM, SIMC1, PRR3,
MICALL1, GNL1, GABPB1, ESRRB, HAPSTR1, SCARB2, LMF1, IDUA, HTR7, HSBP1L1, FZD6, DNM1L, AFF4, SUCLG2, SRSF10, NIT2, LONP2, ELAVL1, CEP170B, BAZ1B, ALDH1A3, ABCC11, ERI3, EBNA1BP2, DBN1,
CFAP57, SFPQ, FBXL5, ABTB1, SIK3, SETD3, PNMT, CCNK, STON2, SNTA1, SMO, SECISBP2, ITPRIPL2, CNOT4, KDM3A, HEXB, FOXI3, DYRK2, CADPS2, ZSWIM7, TTC19, TRIM36, TEDC1, SLC39A10, ME2,
HSD17B12, FAM53B, CDC14B, NRIP1, TSPAN3, SLC22A23, REPS1, PSD3, PRRX2, PPP1R3G, PHC2, LPAR1, E2F5, ANKS1B, ZNF891, ZNF10, WDFY3, TNPO1, SEPTIN2, RNASEH2B, RHOB, PITHD1, MAP6, HDLBP, FEM1C,
DGKE, CRTAP, C17orf67, BNC1, ACVR1B, UBQLN4, SYNJ2, SMAD4, SGPP1, LAMTOR2, KCNG1, FAM171A1, CMTM4, CENPV, PPFIA4, XBP1, ULK2, TRAM2, RNF217, PM20D2, OAT, KIFC3, FBXO48, CRTC3, APLF,
ZNF839, UNC50, SCRT2, NUDC, HIPK1, COA5, YARS2, SMIM10L1, PRH1-TAS2R14, MTA3, KLHL5, FHIP2B, C7orf25, ZFYVE27, SV2B, SMIM43, HTRA1, GGA1, B4GALT3, AK2, TADA1, SRSF6, RAB3C, POGLUT3, NCK2,
MTHFS, MAP10, GABPA, FOXK2, DYNLRB2, DHX30, DHDDS, CCDC170, ATP5PF, ARHGEF7, SNX4, SLBP, PHF20, MXD4, MAP2K2, SRRM2, WWP1, WWC2, TRIM47, SYT14, SDHAF3, SACS, RHOBTB1, RELB, ITCH,
IQCE, INKA2, HESX1, GGPS1, DENND1A, DDX20, C15orf61, ARID4B, APPL1, ZCCHC7, STAU1, SOS2, SFT2D2, SERTAD1, PXDC1, LIMS1, ZNF354C, VPS16, SLC7A6, PCED1A, PATJ, LMAN2, FZD1, CD276, BRD4,
ARFGEF2, ANKHD1-EIF4EBP3, ANKHD1, PRDM10, GTF2I, EXOSC6, CNIH4, BTRC, ATE1, AEN, TNKS2, SRSF4, SLC22A5, RC3H1, OBSL1, LSM14A, ZNF221, TMEM200C, KLHL25, CEBPD, AGPAT3, ZNF652, ZFP64, ZDBF2, ZC3H14,
SMCHD1, SFXN5, POC1B-GALNT4, PHF3, PHF10, PGAP4, NFIA, MBTPS2, KCNA1, CPQ, CEBPG, ANKRD54, UBE2Q2, SLC12A7, RIPK4, MTDH, KMT5C, CNIH3, BARHL1, ZNF623, ZNF224, SUN1, RNPEP, RAB11FIP3, PRDM15,
LIG3, KLHL2, HIPK3, HECTD2, FBLIM1, ERGIC2, DMRT1, CNOT11, ARNT2, ZNF45, TMEM192, SPART, SKP1, SHROOM1, RNF215, PIEZO1, PACS2, LEMD3, FBXO17, FAM20B, DNPH1, CFL1, BRF1, ARHGEF10L, AMER3,
ZNF536, TXLNG, DDX46, CKAP4, ZNF398, UNKL, SPG11, OTUD1, OARD1, NFYA, MRPL24, MAN1A2, IQANK1, INPP1, SACK1H, ERG, DTD1, BIK, AADAT, ZNF223, RPL6, RHOD, PTPN11, KLF6, HLF,
GRK6, GALC, FDX1, DDX59, C21orf91, BLVRB, TRANK1, PXDN, PEX5L, NSD1, MRAS, MAFF, KCNA2, ISLR2, GNAZ, C10orf143, ADO, ZNF423, TMEM109, ZBTB24, STXBP5L, STK17A, SLC4A3, SLC25A28, SIAH1,
SEC24D, SARAF, RIOX2, RAB18, PTPMT1, PPP1R35, PPIA, OTX1, MEX3D, MDN1, MANF, IREB2, GPR157, FHL2, CELF1, CDHR2, ARIH2, ACVR2B, MTCL2, KLF3, CTBP2, COL6A1, YWHAB, WDR73, TRAPPC3,
TMEM117, SASH1, RIOK2, RAB37, NRBP1, MTR, MIOS, MAP7D1, LRIG3, ICMT, GRB10, DPYSL2, CSTF3, CD99L2, CCDC117, ATL2, XPO6, USP47, TMED7-TICAM2, TMED7, TAOK1, SBF2, RNF144A, PSMD3, PINK1,
PBRM1, HNRNPU, GREM1, GNL3, GLI4, CYP4V2, CAPZA2, B4GALT7, AGK, ABCC1, TLX2, RPGRIP1L, RAB29, FTO, CBR1, ARRB2, ZNF777, ZMYM4, TNRC6A, TMEM80, TBCEL-TECTA, TBCEL, STRN4, SLC25A24, SH3D19,
SCLY, OTP, NME4, HTRA3, GEMIN4, FKRP, DEGS1, DEAF1, DDHD2, CDC20B, CASK, BRPF3, BMPR1B, ZDHHC20, PFDN4, NOX4, ME3, FXN, FBXL17, CYP11A1, TXNDC5, SNX24, PRKAR1A, PPM1A, LEKR1,
INPP5E, HEXD, GAA, DMWD, CNOT6, ZNF850, NSMAF, NCOA4, MACROH2A1, IP6K1, FKBP4, AKT1, TMEM71, SRM, SPINT2, SMAD5, SBNO1, RBM42, PTP4A3, PRNP, PRKAR1B, PREX1, PPP1R12C, PIK3CD, PHF20L1,
NSFL1C, MGRN1, MAML1, LANCL2, KDELR2, FAM53A, ELK4, DYNLT1, CTSO, CREBZF, CHMP4B, CAMTA1, AP3M2, ACOT7, TMEM116, MATCAP2, ERP29, UBTD2, TXNDC15, TBL2, SPAG1, SMYD2, RAB4A, PDCD5, MYEF2,
SLC71A1, IGF2R, HDHD5, ERCC1, CTXN2, CHST3, CCDC39, CAND1, YES1, UBE2V1, RALGDS, PAFAH2, NINJ2, LRRC43, HMCES, DOCK7, DEK, CUL3, C10orf95, ASB1, AP3D1, IFT70B, SKI, CHGA, TMEM185B

Factor: CBX4 (chromobox 4)
